# Stem Cell Brain Human

Organism: Homo sapiens
Source: Enrichr library CellMarker 2024
Set type: marker genes of a cell type
Resource: http://bio-bigdata.hrbmu.edu.cn/CellMarker/

Genes (22):
POU5F1, CLU, MSI1, SOX1, ALDH1A1, FABP7, DCX, NFIA, ATP1A2, LGR5, MYC, KLF4, SOX11, PROM1, ALDOC, GFAP, SOX2, PAX6, CCND2, NANOG, OLIG2, NES
